Zscan12
Mus musculus, miEAA, miRTarBase mature

microRNAs (5):
- mmu-miR-1950
- mmu-miR-324-5p
- mmu-miR-883a-3p
- mmu-miR-883a-5p
- mmu-miR-883b-3p
